Organism: Mus musculus
Source: miEAA, MNDR mature

microRNAs (1):
- mmu-miR-206-3p

microRNA set: Duchenne muscular dystrophy
